# ADP transmembrane transporter activity

Organism: Xenopus laevis
Source: Gene Ontology annotations
Aspect: molecular function
Evidence codes: ISS sequence or structural similarity

Enables the transfer of ADP, adenosine diphosphate, from one side of a membrane to the other.

Genes annotated directly (1):
- slc25a42.S (solute carrier family 25 member 42 S homeolog): enables, ISS

Further genes annotated to more specific terms (7):
slc25a24.L, slc25a4.S, slc25a5.L, slc25a24.S, slc25a47.L, slc25a5.S, slc25a4.L

Identifier: GO:0015217
Parent terms: is a adenine nucleotide transmembrane transporter activity; is a purine ribonucleotide transmembrane transporter activity
Child terms with annotated genes: ATP:ADP antiporter activity (5); ADP:phosphate antiporter activity (2)
